regulation of muscle contraction
Homo sapiens, Gene Ontology annotations

Any process that modulates the frequency, rate or extent of muscle contraction.

Identifier: GO:0006937
Parent terms: is a regulation of muscle system process
Regulates: regulates muscle contraction
Child terms with annotated genes: regulation of smooth muscle contraction (56); regulation of striated muscle contraction (105); regulation of muscle filament sliding (3); negative regulation of muscle contraction (20); positive regulation of muscle contraction (53)
Aspect: biological process
Evidence codes: IDA direct assay; IEA electronic annotation; IMP mutant phenotype; ISS sequence or structural similarity; TAS traceable author statement

Genes annotated directly (8):
- ATP1A2 (ATPase Na+/K+ transporting subunit alpha 2): acts upstream of or within, ISS
- TNNC1 (troponin C1, slow skeletal and cardiac type): involved in, IDA PMID:18092822; TAS PMID:2250022
- MYL9 (myosin light chain 9): involved in, TAS PMID:2526655
- MYL5 (myosin light chain 5): involved in, TAS PMID:1284596
- TNNC2 (troponin C2, fast skeletal type): involved in, TAS PMID:2373703; IMP PMID:33755597
- PPP1R12B (protein phosphatase 1 regulatory subunit 12B): involved in, TAS PMID:9570949
- KCNA1 (potassium voltage-gated channel subfamily A member 1): involved in, ISS
- TPM1 (tropomyosin 1): involved in, TAS PMID:3336363

Genes annotated directly: involved in, IEA (5):
- ADRA1B (adrenoceptor alpha 1B)
- TNNT3 (troponin T3, fast skeletal type)
- ADRA1A (adrenoceptor alpha 1A)
- TNNT2 (troponin T2, cardiac type)
- TNNT1 (troponin T1, slow skeletal type)

Further genes annotated to more specific terms (163):
ADORA1, RYR2, CALM2, SETD3, MIR153-1, STC1, SOD1, TNNI1, KIT, ADRA2A, DAPK3, MIR145, NMU, GHRL, EDN2, EDN3, KCNQ1, GSTO1, JPH4, JUP, CTNNA3, MIR1-1, JPH1, HSP90AA1, EDN1,
SCN5A, ADRA2B, DSC2, ENO1, FKBP1C, ATP2A1, NOS1, SRI, MYLK2, MYBPH, MIR133A1, PRKG1, HCN4, GJA5, DOCK5, F2R, SLC9A1, CALCA, CAMK2D, C12orf57, ITGA2, MAP2K1, MIR448, MIR143, EHD3,
ADCY10, SPHK1, DLG1, FKBP1A, NPPA, SLC8A1, CACNB2, MIR21, STRIT1, SRF, ASPH, CALHM5, ACTN3, ACE2, SUMO1, CACNB4, TACR1, TNNI3K, ZDHHC21, RGS2, PKP2, SCN10A, MYL3, CHRM2, MYH7B,
JPH2, ABAT, FGF13, SPX, MIR200C, PROK2, MYLK, BIN1, GHSR, OXGR1, CACNB1, KCNB2, MYL2, PIK3CG, ADRA2C, GATA4, PDE4B, HRC, CHRM3, SCN4A, JPH3, PLN, TNNI3, MYOCD, SLC8A3,
PRKD1, TACR2, CHRNA3, CLIC2, CALM3, DSG2, CASQ1, CAV3, CACNA1S, ZC3H12A, STUB1, FKBP1B, KBTBD13, CACNA1C, MIR30E, ATP2B1, ADRB2, DMD, KCNJ2, CHGA, PDE4D, NKX2-5, ANK2, CACNA2D4, PRKACA,
CNN1, CACNB3, UCN, TRDN, GPER1, ADGRD1, MYBPC3, ADRB3, RANGRF, OXTR, TRPM4, CTTN, CACNG1, ATP1B1, MYH7, BMP10, CALM1, GRK2, CACNA2D2, DOCK4, DSP, SMAD7, CACNA2D1, RNF207, DMPK,
GNAS, P2RX4, OXT, INS, GSTM2, TACR3, AKAP9, CACNA2D3, TRPV4, CAV1, ATP2A2, CASQ2, NMUR2
